Structure: ventral neuroectoderm intermediate zone 1
Species: Drosophila melanogaster
Database: Alliance of Genome Resources curated wild-type expression
Description: Most anterior of the 4 segmentally repeated mitotic domains of iVN (FBbt:00015559), located within the engrailed stripe of each abdominal segment A1-7.
Identifier: FBbt:00015562
Synonyms: iVN1; lVN1; mitotic domain 16; mitotic domain 21; mitotic domain delta14-16; mitotic domain delta14-21
Parent terms: is a mitotic domain; part of stage 9 embryo; part of ventral neuroectoderm lateral zone; part of ventral neuroectoderm intermediate zone

Genes expressed here (1):
- stg (string): (embryonic stage 8, in situ reporter) PMID:10101114; (embryonic stage 9, RNA in situ) PMID:10101114; 1 more
